# PMC11206589__F3

Organism: Homo sapiens
Source: Harmonizome dataset PFOCR Pathway Figure Associations 2024
Set type: pathway
Association: protein-pathway associations extracted from figures in published literature
Measurement: association by literature curation

Suggested anticancer molecular mechanisms of sulforaphane (Pathway Figure Optical Character Recognition, )

Genes (9):
- CAT (catalase)
- GCLC (glutamate-cysteine ligase catalytic subunit)
- PTEN (phosphatase and tensin homolog)
- IL1B (interleukin 1 beta)
- CDK2 (cyclin dependent kinase 2)
- CDK4 (cyclin dependent kinase 4)
- CD44 (CD44 molecule (IN blood group))
- BAX (BCL2 associated X, apoptosis regulator)
- CDK6 (cyclin dependent kinase 6)

Study: PMC11206589
Link: https://pfocr.wikipathways.org/figures/PMC11206589__F3.html
